GO term: cholesterol-5,6-oxide hydrolase activity
Species: Macaca mulatta
Database: Gene Ontology annotations
Description: Catalysis of the reactions: 5,6alpha-epoxy-5alpha-cholestan-3beta-ol + H2O = cholestane-3beta-5alpha,6beta-triol, and 5,6beta-epoxy-5beta-cholestan-3beta-ol + H2O = cholestane-3beta-5alpha,6beta-triol.
Identifier: GO:0033963
Parent terms: is a ether hydrolase activity
Aspect: molecular function
Evidence codes: IEA electronic annotation

Genes annotated directly (1):
- DHCR7 (7-dehydrocholesterol reductase): enables, IEA
